# PAX7 (paired box 7)

Organism: Homo sapiens
Source: ChEA3 tissue library, colon
Content: genes co-expressed with the factor in samples of this tissue

Co-expressed genes (300):
PAX3, MEGF10, GSX2, RP11-216N14.5, SLC32A1, CACNG7, GDF3, SOX3, TRAPPC13P1, TUBA1A, PHF21B, UNCX, DCX, ZIC3, LBX1, ZIC4, IGLON5, SCRT1, SCRT2, ROBO3, HES5, CELF3, TTYH1, FGFBP3, GPR50,
TUBB2B, SEMA5B, NKAIN1, IRX1, TMSB15A, PTF1A, LRRC4B, PLPPR3, FNDC5, PDZD4, STMN4, BTBD17, NHLH1, ELAVL3, SLC6A5, GPC2, NKAIN4, TKTL1, DCC, VANGL2, MAGEL2, FAM181A, DPYSL4, FABP7, GPR173,
TMEM196, GDAP1L1, TAGLN3, MAP6, ADGRA1, NSG2, CNTFR, CRB2, PTPRZ1, SLC17A6, CRYGEP, CRYGC, CELSR2, IGFBPL1, CNTN2, GNG3, GAD2, CRMP1, CAMKV, DPYSL5, CRYGFP, SDK2, RHBDL3, SLC7A3, WNT7B,
WNT7A, ACTL6B, P2RX3, CRYGD, PAX6, ARK2C, SEPTIN3, CCDC140, ST8SIA2, SPSB4, MAGED4B, SYT4, NUDT10, RCOR2, HOXC10, MSI1, APLP1, TMEM151B, NEUROD4, NEUROG2, SCUBE2, PLP1, SLITRK1, GAP43, CCDC184,
STMN2, IGDCC3, ZIC1, MAP2, NCAN, PCBP4, BSN, CHRNA4, KIF5C, KIF1A, RFX4, SOX1, CRABP1, LAMP5, GPM6B, POU3F3, SYT2, PCDH8, POU4F1, KIF5A, SLIT1, APC2, NCAM1, ATP1A3, BEX1,
INA, FBLL1, CCDC160, MGAT5B, ELAVL4, NACAD, NHLH2, NEUROG1, PIANP, ARHGAP33, TFAP2B, RND2, ASTN1, SBK1, LRRN1, RGMA, MEX3A, TMEM185AP1, CENPVL1, RP11-141O19.1, MLLT11, LRRC55, CERS1, FIMP1, STOX2,
MYT1, POU3F2, MAGED4, C6orf118, ZNF423, NES, EFNB3, DLL3, RAB6B, PAK3, SYT11, SALL1, BRSK1, SOX2, CTSLP4, FAM131B, ZDHHC22, SALL2, RP11-546B8.6, DISP3, FEZ1, CTNND2, HDAC6, AFF2, ANOS1,
RGS8, RIMS3, FAM219A, IRX3, EPHB1, PNMA8A, GDI1, LHX5, KCNC1, KRTAP21-1, HOXB1, EPHA3, TLCD3B, NUDT11, GRIA2, PJA1, NLGN3, SMOC1, LLGL1, SHISA7, XKR7, PPP1R17, BRSK2, TUBB3, GAREM2,
LL0XNC01-240C2.1, CNIH2, MEIS3, ROBO2, ASIC4, CADM4, RAB3C, NAP1L3, FZD10, OR7E101P, KLHDC8A, RTL5, MAPK8IP2, SRRM4, TAFA5, OR4A11P, WASF3, PRR36, MAGED1, CACNG4, PCDHGB6, FGD1, MSANTD3-TMEFF1, DMRTC1B, ADD2,
CSPG5, EFS, GAL3ST3, TTBK1, RP3-403A15.5, PTPRS, DNER, DLG4, RPL10, GRID2, MRPL9P1, TUBB4A, NREP, C1QL4, SLC1A2, KRTAP10-7, DRD2, ZMYM3, HS6ST1, FAM181B, TH, PPFIA4, ANKRD6, ENO2, KLHL1,
PAX2, C14orf132, LINGO1, MCHR1, CDH4, ADCYAP1R1, CPXM1, DNAJB5, FAM171A2, ARNT2, CSRNP3, CASKIN1, PABPC1L2B, KIF3C, FRMPD3, CLCN4, AC009336.19, ABAT, B4GALNT4, ATCAY, TCEAL7, NYAP1, BOC, NLGN2, MAGED2,
SLC35F1, MTCL3, SV2A, SRGAP3, TUBB, CENPVL3, STX1B, NEFL, CELSR3, PRDM13, ANKRD13B, GUCA1A, L1CAM, INSM1, IRX5, KIF21B, CTNNA2, NPAS3, CARMIL3, CASTOR3P, AC104131.1, SYP, CDKN1C, VSTM2L, SEZ6L
